neuronal cell body membrane (GO:0032809)
Rattus norvegicus, miEAA, GO Annotations indirect mature

microRNAs (4):
rno-miR-30e-5p, rno-miR-181a-5p, rno-miR-223-3p, rno-miR-17-5p
